Factor: NR0B1 (nuclear receptor subfamily 0 group B member 1)
Species: Homo sapiens
Database: GTRD 20.06
Method: at least one ChIP-seq meta-cluster of the factor in the promoter, -1000 to +100 bp from the transcription start site

Bound genes (420):
ABCC3, AC005920.1, AC021016.3, AC021594.2, AC022509.4, AC027045.2, AC078850.2, AC079305.1, AC079305.3, AC084018.2, AC091271.1, AC092468.1, AC093620.1, AC098934.4, AC104123.1, AC106028.2, AC243585.2, ACTB, AGTPBP1, AIFM2, AKT3, AL031665.2, AL121761.1, AL137060.3, AL359710.1,
ALG5, AMOTL2, ANKRD40, ANTKMT, AP003119.1, AP003119.3, AP5S1, ARHGEF40, ARID5B, ARL5A, ATAD1, ATXN2, ATXN2-AS, AVPI1, AXL, B4GALT7, BCL3, BCL9, BHLHE40, BOLA3, BOLA3-DT, CA2, CAPN2, CAPS2, CASC11,
CASTOR3P, CBX3, CCDC57, CCDC88A, CCNL1, CD109, CD109-AS1, CD226, CD55, CD63, CD63-AS1, CDC42BPA, CDC73, CERS2, CFAP20, CFL1P1, CHML, CHMP6, CIB2, CLN6, CLTC, COG2, CRB1, CRTC3, CT70,
CTBP2, CTDSP1, CTH, CXCL2, CYP2E1, CYREN, DDIT4, DDX55, DEDD, DENND3, DLEU2, DNAH2, DOCK7, DOCK7-DT, DPP10, DPP10-AS1, DPY19L4, DRAM1, DTNA, DTWD1, DUS1L, DUSP1, E2F3, EDC4, EEIG2,
EFHD2, EIF2D, ENAH, ENO3, ENSG00000215154, ENSG00000215158, ENSG00000226435, ENSG00000227398, ENSG00000228288, ENSG00000231170, ENSG00000234233, ENSG00000238123, ENSG00000241456, ENSG00000245750, ENSG00000248334, ENSG00000249738, ENSG00000249740, ENSG00000250362, ENSG00000250629, ENSG00000253549, ENSG00000255835, ENSG00000256632, ENSG00000257800, ENSG00000258186, ENSG00000258620,
ENSG00000259347, ENSG00000259424, ENSG00000259717, ENSG00000260148, ENSG00000260927, ENSG00000264538, ENSG00000267737, ENSG00000271380, ENSG00000272195, ENSG00000272273, ENSG00000275646, ENSG00000277524, ENSG00000278324, ENSG00000279140, ENSG00000279993, EP400, ERLIN1, ETFA, ETV4, EVA1C, EXD3, EXOSC3, FABP5P3, FAM171A2, FAM227B,
FAM241B, FLOT1, FNBP1L, FRA10AC1, FZD5, GAS5, GDF15, GEMIN7, GLP2R, GMFB, GNB2, GOLGA1, GPAT3, GPRC5A, H2BC26, HECTD1, HIPK3, HM13-AS1, HR, IAH1, IBA57, IBA57-DT, ID1, ID2-AS1, IDH1,
IDH1-AS1, IDH3A, IER2, IGF1R, IGF2BP3, IKBKG, IL12B, IL6ST, IL6ST-DT, INTS15, IRF2, IRF2-DT, IRF2BP2, IRS2, ISG20, ISG20L2, JMJD4, KANK2, KAZALD1, KCNH1, KCTD10, KCTD18, KCTD3, KIF21A, KLF10,
KMT2A, KMT2C, KMT5B, LGALS3, LINC00473, LINC01508, LINC01600, LINC01686, LINC02288, LINC02289, LINC02742, LINC02846, LINC03033, LMNB1, LMNB1-DT, LNCATV, LNCOC1, LNPEP, LOC124900275, LOC124903852, LOC646012, LONRF1, LPCAT3, LPGAT1, LPGAT1-AS1,
LPIN1, LRFN4, LSM14B, MAF1, MALAT1, MAN1A2, MAN2C1, MAP2K3, MAPK1IP1L, MARK4, MBD6, MED13L, MEF2A, MEMO1, MET, METTL21A, METTL25B, MIR193BHG, MIR5188, MLYCD, MOB4, MTMR10, MYC, NAMPT, NAMPT-AS1,
NCBP3, NCOA2, NCOA3, NELFB, NEMP2, NEMP2-DT, NFATC1, NFE2L2, NFIB, NFKB2, NFKBIA, NMNAT2, NOL4L, NOTUM, NOXA1, NR0B1, NR2F1, NR4A1, NR4A2, NRG1, NSFL1C, OPN3, OSMR, OTUD7B, P4HA2,
PACSIN3, PBX1-AS1, PCBP1, PCBP1-AS1, PDE4D, PFN1, PFN2, PHKA2, PIAS3, PID1, PIK3R1, PITPNC1, PLAGL2, PLD1, PLEKHM3, PLXNA2, POFUT1, POLE, PPARG, PPP1R3C, PPP1R3E, PPP2R5A, PPP3CB-AS1, PRELID2, PRKAR2B,
PRKCH, PRKY, PRRC2B, PRSS23, PSMD3, PSMF1, PTGR3, PTMA, PTPA, PTPN11, PTPRG, PVT1, PXMP2, PYCR2, PYGO2, RABGGTA, RARA, RB1, RB1-DT, RCOR1, RCOR3, REEP5, RERE, RF02164, RFESD,
RGS2, RHOBTB1, RHOBTB3, RHOT2, RNU6-304P, RPH3AL, RPL6, RPS13P8, RSAD1, RTRAF, RUFY2, RUVBL1, S100A2, SAMD11, SAMD4A, SCAMP5, SDK1, SEC11A, SEMA3D, SEMA3E, SEMA4B, SEMA6D, SERPINB1, SET, SETD2,
SGO2, SHANK2, SHARPIN, SIK2, SKIDA1, SLC1A4, SLC22A4, SLC25A20, SLC25A45, SLC25A6, SLC48A1, SMAD3, SMAD5, SMAD6, SMG1P3, SNAP47, SNHG28, SNHG7, SOCS3, SOCS3-DT, SOCS5, SRC, SREBF1, SRRM2, SRRM2-AS1,
SSBP2, STAU2-AS1, STK35, SYNRG, TAF5L, TAGLN2, TBC1D13, TBL1X, TBL1XR1, TDRD7, TFAP4, THEM6, TMEM100, TMEM144, TMEM222, TMEM37, TMSB10, TNFAIP2, TNFAIP3, TOB1, TOB1-AS1, TPK1, TPRA1, TRIB1, TRIB3,
TSEN15, TSLIG3B, TUBB4B, UBC, UBE3B, UNC5A, UNC5B, UPF3A, UPP1, URB2, USP3, USP9X, VMP1, WASL, WASL-DT, ZBTB37, ZBTB38, ZMIZ1, ZNF217, ZNF767P
